# positive regulation of T-helper 17 cell lineage commitment

Organism: Homo sapiens
Source: Gene Ontology annotations
Aspect: biological process
Evidence codes: IBA biological aspect of ancestor; IDA direct assay; IEA electronic annotation; ISS sequence or structural similarity

Any process that activates or increases the frequency, rate or extent of T-helper 17 cell lineage commitment.

Genes annotated directly (4):
- BRD2 (bromodomain containing 2): involved in, IDA PMID:28262505
- EP300 (EP300 lysine acetyltransferase): involved in, IDA PMID:28262505
- IL23A (interleukin 23 subunit alpha): involved in, ISS; IBA; IEA
- OPA1 (OPA1 mitochondrial dynamin like GTPase): involved in, ISS; IEA

Genes annotated directly: involved in, ISS (4):
BRD4, IL23R, IL12RB1, IL12B

Identifier: GO:2000330
Synonyms: positive regulation of T-helper 17 cell fate commitment; positive regulation of Th17 cell lineage commitment; positive regulation of Th17 fate commitment
Parent terms: is a positive regulation of cell fate commitment; is a positive regulation of T-helper 17 cell differentiation; is a regulation of T-helper 17 cell lineage commitment
Regulates: positively regulates T-helper 17 cell lineage commitment
